Abetalipoproteinemia
Homo sapiens, Human Phenotype Ontology gene annotations

An absence of low-density lipoprotein cholesterol in the blood.

Identifier: HP:0008181
Parent terms: is a Decreased circulating LDL-C concentration

Genes with this phenotype in their diseases (1):
- MTTP (microsomal triglyceride transfer protein): abetalipoproteinemia (OMIM:200100)
